Organism: Drosophila melanogaster
Source: Gene Ontology annotations
Aspect: molecular function
Evidence codes: IBA biological aspect of ancestor

Genes annotated directly (1):
- DJ-1alpha (DJ-1alpha): enables, IBA

GO term: glyoxalase III activity
Catalysis of the reaction: methylglyoxal + H2O = D-lactate.
Identifier: GO:0019172
Synonyms: (R)-lactate hydro-lyase; D-lactate dehydratase
Parent terms: is a hydro-lyase activity
